# positive regulation of biosynthetic process (GO:0009891)

Organism: Danio rerio
Source: FishEnrichr library GO Biological Process 2018
Set type: genes annotated to a Gene Ontology biological process

Genes (9):
- apoa1a (apolipoprotein A1a)
- apoa1b (apolipoprotein A1b)
- apoa4a (apolipoprotein A4 a)
- apoa4b
- apoea (apolipoprotein Ea)
- apoeb (apolipoprotein Eb)
- crebl2 (cAMP responsive element binding protein like 2)
- si:dkey-7f3
- zgc:162608 (zgc:162608)
